Gene list: Disease
Organism: Homo sapiens
Source: Harmonizome dataset DISEASES Curated Gene-Disease Association Evidence Scores 2025 (part 1 of 2)
Set type: disease
Association: gene-disease associations by integrating evidence from manual literature curation
Measurement: association by literature curation
A disease is a disposition that describes states of disease associated with a particular sample and/or organism. (Experimental Factor Ontology, EFO_0000408)

Genes (3737):
TCOF1, CHST3, ABAT, PHOX2A, PHOX2B, AAAS, ITGA2B, PTPN11, HLA-DQB1, MSMB, HLA-DQB2, HOXA13, DLEC1, ALPL, ETHE1, PSMB8, TAP1, TAP2, KRR1, HOXB13, ADRA2A, PDE11A, PDSS2, PDSS1, CCDC78,
IGSF9B, ALOX12B, AGXT, WNT4, PCNT, PACRG, NGLY1, LMX1B, OTULIN, SHANK3, SHANK2, PCSK9, SETBP1, LAMB2, ATP7B, ASTN2, HLA-DMB, NLGN3, CASQ2, IL21, IL27, XRCC3, MEIS1, OPN1MW, KCNA1,
MCCC1, MTM1, ASXL3, HFE, GPR143, HLA-B, HLA-A, HLA-G, RIPK1, RASA2, AMER1, NAT2, COX5A, TSPAN12, MMAA, MMAB, TYR, FECH, NOTCH4, NOTCH1, NOTCH2, NOTCH3, IFT43, GLDC, PC,
GPHRB, EHMT1, IGBP1, GPC3, GPC4, ALDH3A2, CALR, CALU, RFC2, RAB27A, PPA2, DCXR, MYH7B, DCN, DCT, CEP120, CD247, RGS9, CD28, FAT1, HMBS, GAMT, SOS2, SOS1, GNMT,
GTF2H5, SMARCC2, LHX3, OCA2, NCOA3, F13B, B9D2, LIAS, KRIT1, WWP1, CTSA, AFF3, AFF2, PDP1, TAGAP, GNE, POGZ, VWF, SI, NRP1, NLGN1, DMRT1, CNBP, FCRL4, HTR1B,
DOCK9, SCO1, SCNN1B, CFDP1, ANKRD55, AMN, AMT, GLRB, COL9A2, COL9A3, MLXIPL, ARL13B, GFM1, GFM2, RIPPLY2, DCTN2, ITGB3, MAT1A, FGG, FGB, ALDH5A1, MAOA, AHI1, MESP2, TAAR1,
UVSSA, ABCB1, ABCB7, HERC2, CD58, LRP2, STIM1, ANTXR2, MAP2, HLA-DQA1, HLA-DQA2, MSR1, TBX1, PDHX, PDHB, FAM111A, DROSHA, FSHR, TRAPPC2, SPRED1, SPRED2, IGF2, PRDM5, TTC19, PCDHA13,
ZEB1, OBSL1, SFRP4, AADAC, SNCB, NBN, NFKB1, DENND1A, BAP1, AUH, FADD, DHH, IL1A, IL1B, COMP, COMT, IL10, IL13, MS4A1, STAT5B, SERPINA6, FOXRED1, CTC1, HPSE2, ALOXE3,
P2RY11, LMOD1, RAB5B, TMEM138, XK, PHF8, ATRX, DRD4, DRD2, DRD3, TNFRSF10A, HESX1, SGPL1, IRGM, GABRR1, GABRR3, RNASET2, TRIM50, ATP6V1E1, HSD17B4, SLC29A3, MRAP, CBX2, PRIMPOL, USB1,
POU6F2, B9D1, NIPBL, NPHS2, NPHS1, ARG1, SRP54, SLC11A1, CYP4F22, PTRH2, FXN, NIPAL4, CHM, POLR3C, SLC52A3, SLC52A2, HPD, DVL3, ACVR1, MKRN3, KIF21A, KLF6, POU1F1, PHGDH, F12,
F11, SALL1, SALL2, CYP2A6, DGCR8, DGCR2, HOGA1, UBE3B, UBE3A, HSPA1B, PTGIS, MEN1, CXCR4, MPLKIP, RB1, ARR3, DLL3, LZTR1, BTNL2, RAD51D, TCTN2, TCTN3, TCTN1, DDB2, OTC,
TNF, STK11, FLNA, PLCG2, RPGRIP1L, CERKL, SRCAP, CTNNA1, ATP2C1, CERS3, GP6, THADA, ACSF3, LCT, SYN2, AHDC1, UBE2L3, XPC, NOG, SMAD9, LRPAP1, F10, PNP, HAMP, ADNP,
CYP2R1, SBDS, NSUN5, BRD4, ABCG2, ABCG8, PKD2, PKD1, KCNK9, KCNK5, KCNK3, GNA11, CCL21, LDLR, BIN1, ATP6V0A2, MATN3, FOXH1, TMEM107, CCM2, KRT3, KRT4, TFAP2A, TFAP2B, FOXP2,
MBOAT7, ALAS2, RAI1, CCDC8, EVC2, AURKC, CHN1, HS3ST6, HTR2A, CLPP, SLC40A1, BANK1, KRT13, KRT12, KRT10, NDUFA11, NDUFA12, NDUFA13, SMARCE1, ELN, CTNS, CIDEC, ROR2, PTPN3, PPP2R1B,
LIG4, ALAD, ARFGEF2, IL12B, ELANE, PDCD10, PIP4K2C, DNAJC21, ECM1, KANK4, FZD2, FZD4, FZD6, FZD9, CYP2B6, ASH1L, SHOX, CSF3R, TBC1D20, SLC24A5, SLC24A3, CARD9, ABCA12, ABCA13, TECRL,
TXNL4A, POU3F1, AHCY, TIMP3, HLA-C, SLC7A7, SIL1, RAD21, JPH1, TYK2, SLITRK6, SLITRK1, TPK1, MSTN, GHR, GH1, CSPP1, F13A1, CHRM2, MMP9, MMP2, CTNND2, CTNND1, NPAS2, MAN2B1,
CARD11, TMX3, MLC1, APRT, RADIL, NOS2, NOS3, ITPKC, ASL, NAT10, ALDH2, DHODH, TRPM6, CD81, CD82, PORCN, HARS2, LAT2, CACNA2D4, PIK3R1, FEV, ANKRD1, DISP1, ABCD1, NDUFAF4,
NDUFAF6, NDUFAF1, NDUFAF3, NDUFAF2, PRKAR1A, SAR1B, MTRR, IL10RA, IL10RB, EVC, UQCRQ, UQCRB, FLCN, PTPN2, AGBL1, SLC34A3, SLC34A2, ACAN, POT1, SDHC, SDHB, SDHD, IFNG, GABRG3, GABRG1,
TGM1, TGM5, BARD1, SLC22A5, GLRA1, PADI4, TBXAS1, VPS37D, RBM8A, CASK, HEPACAM, CPT2, GRIP1, SLC19A3, PGM3, KCTD1, NEDD4L, OPN1SW, ANGPTL3, MMP14, TCN2, SCLT1, COX14, ERAP1, GATM,
DNAH8, GNB1, OPN1LW, SERPINC1, FLNB, EFEMP2, WNT5A, FOXG1, WRN, UROS, UROD, IL17A, ZNF644, GALNT3, KIF11, NLRP1, IGF2BP2, POFUT1, NRG1, NRG3, NRGN, PXK, MMADHC, NXN, HAX1,
UPF3B, SESN1, TBL2, DBH, MANBA, AMPD1, PRDX5, ACADS, ACADM, ACAD9, ADAMTS10, ADAMTS13, PLCE1, GALE, ALDH1A2, EYA1, G6PC3, FAT4, RHOB, TRAF1, TRAF6, DSPP, PABPN1, POLR1D, CEP41,
SOST, MICA, ENG, FLT4, VKORC1, ELMOD2, MAP3K1, MAP3K7, MAST1, WAS, IL23R, FBXL4, RNASEL, ERAP2, NUMA1, RPL31, LHX1, ARID5B, ANKH, CLCF1, TRIB1, DHX37, EZH2, BOLA3, NDUFB9,
NDUFB3, KANSL1, DCLRE1C, MC2R, SLC2A10, DSCAM, SLC22A4, PRDM1, ABCA3, NBEAL2, FBN2, RAD50, FNDC3B, PEG3, MAP2K5, BDNF, KDM5A, KDM5B, IFT122, ETV4, IKZF4, IKZF1, IKZF3, ASS1, KLLN,
ATP2A1, CYP27B1, IFT80, NRXN1, RAC3, RAC1, AIRE, CLCN1, CLCN5, CHD1L, TSHZ1, CEP57, SMAD4, BMP7, CHD8, MPL, ZFP36L1, ADH4, IL6ST, TAS2R16, VSX1, ATOH7, ACAT1, IL2RB, TPCN2,
CDK10, HLA-DRB1, HLA-DRB5, AAMP, IL6R, ATG16L1, SPEG, GNAQ, COQ9, COQ6, GPR101, ICOS, PNOC, LEMD3, CDKN1C, CDKN1A, TMEM127, ANKRD11, PHEX, DYNC2H1, TIMMDC1, ZNF341, DLL4, STX3, TFR2,
SMS, NDUFV2, IVD, MTHFR, RTN4R, MX2, ACVRL1, EFTUD2, MAD1L1, CCNE1, TTPA, FERMT1, CRP, DNASE1, CSNK1E, CUBN, MTAP, RPS6KA3, FTCD, SPP1, CA12, NQO1, TRAF3IP2, TPMT, PER2,
FSCN2, PRODH, GNAT2, RPL36, PTGER4, DRP2, F7, BSX, ABCG5, SLC25A20, SFTPC, ADAMTSL2, ADAMTSL4, NFKBIL1, ROBO2, FGFR4, GCKR, LIPT1, LFNG, NDUFA2, NDUFA1, NDUFA9, CRIM1, CRY2, MYD88,
TNFAIP3, GFI1, ARHGEF10, D2HGDH, SLC39A5, CAT, COA5, COA6, COA3, TGFB1, MID1, SPECC1L, PLXNB1, KDM6A, CC2D2A, PSENEN, NAGS, PGAP2, ASPN, CTNNB1, LBR, ATP1B1, NOS1AP, ORAI1, DLAT,
GABRA4, DOCK6, EP300, NEU1, MED12, ADH1C, ADH1B, SCNN1G, HLA-DPB1, RSPO2, TUBB3, KMT2C, NNT, DICER1, COL8A2, COL8A1, CDC42, DPYD, DPYS, TYRP1, TBR1, DLD, MEF2D, SLC16A1, SLC16A2,
ARHGAP31, ARHGAP32, PQBP1, PRKAB2, PAX2, DDR2, KCNJ8, RNF43, MTTP, MUC5B, HADHB, HADHA, CCDC141, CCBE1, LARS2, CCL2, SKOR1, FREM2, KATNAL2, GSTM1, CPT1A, CPT1B, MCM6, MCM4, OPRD1,
BCS1L, PACS1, P4HA2, RRAS, MYBPC1, TBX18, NOD2, EHBP1, LAMC1, CASP8, IRAK1, TNNT3, SOX11, SOX17, MCCC2, ZDHHC8, HES7, HGD, CILP, ZNF469, FILIP1L, RAB18, LYST, TNNI2, COX20,
SLMAP, GLUD1, UGT1A1, MCEE, MUC2, ADRB2, DNASE1L3, CD40LG, FIP1L1, BTD, BTK, LACC1, SCGB3A2, XDH, RBPJ, CABP4, PLIN1, MOCS2, MOCS1, CD19, KLRK1, FUCA1, DYRK1A, SMARCAL1, RSPO4,
SLC46A1, KNG1, ACTG2, IDH2, IDH1, DUX4, ADGRE2, LIPN, SLC26A1, SLC26A2, COLEC10, COLEC11, CHRNG, CDH1, FGD1, KEAP1, CARD14, SLC6A5, SLC6A4, SLC6A8, ALDH4A1, FGF23, MUTYH, FNBP4, TNFRSF13B,
TNFRSF13C, TRPS1, GRHL3, PDE6C, PDE6D, PDE6H, SUCLA2, SOX9, SOX3, SOX4, CYP11B2, SDHAF1, AGTR1, CD5, CD2, ABCC6, ABCC2, RYR1, SLC6A19, ELF3, RIT1, COL4A1, HLCS, HIBCH, EDA,
SIX5, SIX2, UQCRC2, GGCX, LHCGR, MYT1L, CFHR2, CFHR4, SRSF2, SRY, EIF2AK4, PIGL, PIGO, PIGV, PET117, MECP2, NCSTN, CEP104, ANGPT1, DOT1L, SLC67A1, UCP2, TBX22, RAET1L, ERBB2,
ERBB3, FRMD7, DPF2, VPS45, NDUFS1, NDUFS3, NDUFS4, NDUFS6, NDUFS8, MICAL1, FLG, DNMT3A, RGS9BP, FRAS1, COL10A1, RS1, RLBP1, PYCR1, LIPA, LIPC, TM6SF2, SLC4A11, LRBA, TOLLIP, PPP2R5D,
LYRM7, OAS1, CDC6, TMEM98, MTNR1B, RPS15, RPS14, PTPRD, DMP1, WDR35, TLE3, LTBP4, MLPH, SLC25A15, COX6B1, CLDN3, CLDN4, IRF6, IRF4, IRF8, LCAT, CRLF1, EDAR, TNFRSF14, TNFRSF1B,
NDUFA10, CCR6, THPO, AGA, AGT, PIK3CD, JAGN1, AASS, CLIP2, CD40, NSDHL, NUBPL, ARID2, SMARCA4, FCGR2A, CUL7, MEOX1, CBLN2, ULBP3, UQCC2, TMEM237, TMEM231, MSX1, TAB2, PEPD,
ZIC4, ACP6, GLA, CACNA1S, HLA-DRA, PET100, CDK4, RERE, PRKCQ, KCNAB2, RPL10, TOP3B, IL4, TLR2, TLR3, TLR1, ADGRG1, MTFMT, SLC45A2, MIF, GHRHR, RNF113A, RANBP2, MC1R, RUNX2,
C12orf57, EARS2, TBX6, FAS, FAH, HNRNPA2B1, OAT, CFTR, SEMA3C, SEMA3E, SEMA3D, L2HGDH, OPCML, LSP1, A2ML1, MYOF, EGF, SLC12A3, TUBB2B, DVL1, GRHPR, CYP4V2, DHCR7, CASP10, CASP14,
ATP2B1, GLI3, ORC6, ORC4, ORC1, NR0B1, C2CD3, KIAA0586, ZMPSTE24, PPOX, PTCHD1, PPM1K, C5, CP, NFKBIA, MPPED2, IL1R2, IL1R1, ABHD11, IL1RN, OPN4, HIVEP2, EOGT, IGF1R, DDX11,
TRIP11, TRIP13, GTF2E2, HAL, MOCOS, PNPLA1, GDF2, GDF1, GDF5, COX8A, FASLG, TOX3, BEST2, POP1, IL16, SMC3, LTA, CNTN4, TXNRD2, PCCB, PCCA, BMPR2, GPHN, NDP, GPSM2,
CBS, STAC3, HADH, KL, GATA3, RPS27A, FH, PKHD1, CLOCK, SH3BP2, FASTKD2, KAT6B, SERPING1, CYC1, SERAC1, ARMC5, RANGRF, LIFR, FOXC2, SHROOM3, RDH5, CYP4F2, NDC80, MASP1, BLM,
TAPBP, EMG1, GTF2I, FTHL17, CYP2C9, SLC1A3, SLC2A9, GTF2IRD1, GTF2IRD2, TBC1D32, CREBBP, TMEM126B, SF3B4, FMO3, FMO5, STX1A, KRT81, KRT86, STX17, DPP9, ESCO2, NDUFB10, TMLHE, SP110, EDARADD,
KCNQ5, CARF, MYH3, SATB2, ALX3, ALX1, SYNGAP1, AANAT, CLDN19, JRK, DPY19L2, FKBP5, FKBP6, TYROBP, RCAN1, OPRM1, PROP1, AVPR1A, ARID1B, ARID1A, EIF4H, EIF4E, TNFRSF11B, MYO5A, FAM13A,
DDC, STAT1, BMPR1A, BMPR1B, MTR, SUCLG1, ALDOB, SFTPA2, SFTPA1, GIPC3, CPS1, BTBD9, SELE, NFIX, COQ8B, EFL1, MMUT, SGO1, BUD23, STING1, ARSL, MRE11, ADA2, CPLANE1, CFAP410,
STN1, PWWP3A, TARS1, SEPTIN9, CCN6, TBXT, HJV, METTL27, COA8, LRMDA, TSBP1, TMEM270, NSRP1, OPA1, ITGA3, ITGA6, ITGA7, TRHR, UFSP2, ITGAM, CRTAP, CFH, CFI, CFB, OPA3,
AAGAB, MAGT1, PHACTR1, PTCH1, CALM2, CALM3, SPG21, CALM1, C19orf12, TRAPPC6B, MPDU1, GCNT2, PDK3, EBP, DDIT3, NPC2, NPC1, RAB3GAP2, RAB3GAP1, DAG1, BTG1, SRD5A3, SRD5A2, FHOD3, GJC2,
VPS13D, NACC1, VPS13A, VPS13C, VPS13B, TMEM163, TMEM165, EVI2A, EVI2B, FOXN1, SYCE1, SLC18A3, SLC18A2, STRC, SUGCT, CHMP4B, PPP3CA, ADRA2B, SYT2, DRC1, SMPD1, BRIP1, ENO3, ODC1, FKBP14,
FKBP10, CNGB1, PLA2G6, PLA2G7, MAP1B, UNC5C, KIDINS220, WNT3, WNT1, RNF170, PCNA, ZBTB7C, PPT1, LMX1A, CNR1, ADAM10, PCSK1, DIAPH2, PPP1R13L, WNT10A, LAMB1, LAMB3, ATP7A, RSPH9, GJB6,
ADSL, GAS2L2, NUP107, TNNT1, C4B, ADCY1, ADCY3, XRCC1, XRCC2, XRCC5, XRCC6, ELAC2, KCNA4, KCNA5, KCNA2, OPTN, FTL, CYFIP2, NUP188, BCL9, BCL6, BCL3, BCL2, SERPINB7, SERPINB6,
ELP3, ASXL1, DAGLA, WWOX, POU4F3, ACTN2, SPTA1, HGSNAT, ALG8, PDXK, ALG2, ALG3, ALG1, ALG6, MAGEL2, PDX1, PHYH, RAPGEF2, POC1A, POC1B, ROS1, WDR11, WDR19, HPCA, NKX6-2,
KCTD17, TUBA1A, POMT1, POMT2, AGPS, GPC1, NYX, ANAPC1, MYLK2, LOXHD1, HMGB3, EEF1A1, EEF1A2, CHP1, ZFHX3, TRIM2, CSF1R, LRAT, GCGR, DPH1, DPH2, SPAST, PAH, DCD, DCC,
THRA, DCX, CDH23, FLRT3, MOS, PDHA1, ERCC6, TCAP, FMR1, FAT2, BLOC1S6, LHX4, SLC38A3, SDCCAG8, NCOA1, NCOA4, AP1S1, ERF, ERG, FBN1, SCN1B, SCN1A, NOBOX, OSTM1, DAW1,
FANCG, FANCE, FANCC, FANCB, FANCA, FANCM, FANCL, FANCI, HNRNPA1, HOXA9, HSPD1, TYMS, TYMP, TPI1, CTSB, CTSC, CTSD, CTSF, AMMECR1, EMD, AFF4, UBA5, UBA1, GLUL, GPR68,
GNS, SCD5, ANO10, LYZ, LYN, MYO15A, NR5A1, RPGRIP1, DLX3, GATAD1, VAV1, TP63, MARS2, PRPH2, RETN, KLC2, CHCHD2, ZNF513, B4GALNT1, NDE1, STRA6, PROS1, CRADD, EPOR, HS6ST1,
TXN2, AGAP2, YWHAQ, YWHAG, YWHAE, CHST14, PLD3, DOCK7, HACE1, PPIB, CAMSAP1, TDP2, AMH, RBM20, RBM28, EPHA2, COL9A1, ARL2, ARL6, RRM1, TSR2, TH, TG, SLC17A8, CRYBA2,
CRYBA1, CRYBA4, SLC4A4, SLC4A1, SLC4A2, DCTN1, IGSF1, TRAK1, ITGB4, ITGB6, FGR, FGA, EXT2, EXT1, TCTA, CEL, RNASEH2A, RNASEH2C, RNASEH2B, SNCAIP, SCN9A, ABCB6, ABCB4, SNRNP200, KCNV2,
BEAN1, LRP4, LRP5, CALR3, ANTXR1, CAMLG, PTPN22, PTPN23, SERPINI1, EPHA10, MAPT, HK1, CHRNA4, CHRNA1, CHRNA2, TTC21B, XBP1, FSHB, AP5Z1, PRPH, MTCP1, GDAP2, GDAP1, ILDR1, UBTF,
MUC7, RELT, RELN, KLK4, CYP27A1, ZNF335, NTF4, UGDH, TSEN54, MAD2L2, GALNS, GPS2, TTC12, SLC31A1, EGR2, DALRD3, INF2, PROK2, EPG5, CHCHD10, COL1A2, LACRT, EPCAM, COL6A1, WBP2,
COL6A2, PCM1, LRRK2, KDSR, NFKB2, EMILIN1, P2RX2, DENND1B, SLC45A1, TACO1, CHKA, CHKB, DST, DSP, THBD, DSE, CNGB3, HOPX, GFER, CYP26B1, PCDH12, PCDH15, VPS53, PCDH19, KISS1,
THAP1, COL17A1, TRMU, CHI3L1, FOS, KRT6B, KRT6C, KRT6A, AEBP1, DSC2, DSC3, VWA8, SOD1, VWA1, KCNN4, KCNN2, NUP155, LYL1, BCOR, VWA3B, CREB3L2, SERPINA3, KCNT2, TAT, ALMS1,
CTCF, RASGRP1, IFITM5, HCK, ZNF423, DDHD2, LMOD3, LMOD2, DAB2, DAB1, BUB1, FOXE1, FOXE3, SLC35C1, TECPR2, COQ4, PNPO, SKI, PHF6, RPS26, RPS27, RPS24, RPS28, RPS29, CHMP1A,
DRD5, ENTPD5, ENTPD1, KIF3B, VHL, KCTD21, WDR4, DIAPH1, DIAPH3, COX6A1, POU2AF1, NDNF, NUS1, MAB21L2, HSD17B3, PSKH1, RFC1, ERCC8, ERCC1, ERCC2, ERCC3, ERCC4, ERCC5, PFKM, SSR4,
APOC2, APOC3, ZFPM2, PGK1, DPM3, DPM2, DPM1, MBP, TDP1, MEFV, CPA6, ABL1, HNRNPU, TNNI3K, CD59, SPATA7, HKDC1, TCIRG1, FRAT1, SCN11A, FAM20A, YRDC, EWSR1, PINK1, DCAF8,
CNTNAP1, POLR3B, POLR3A, POLR3K, DNMT1, MTPAP, FBP2, HSPG2, SLC6A14, TAC3, KRAS, URI1, ADAM9, RPL5, ACO2, SLC32A1, KLHL40, BRWD1, WDR45, JAK2, JAK3, PTF1A, PRKDC, LHFPL5, TLL1,
RIMS1, TMEM67, SLC7A9, ITM2B, KLHL41, KLF1, REST, PHF21A, RARA, RARB, PCYT2, MCM8, CCAR2, NODAL, DDHD1, DNAJC13, DNAJC19, NRL, IER3IP1, NUP214, DUOX2, CDHR1, CDHR3, SALL4, MFHAS1,
DHX16, GET4, GCH1, QDPR, DKC1, MXI1, AHR, PKHD1L1, KIF7, CLRN2, CLRN1, CRYBB2, CRYBB3, CRYBB1, MAPKBP1, CEP250, DLL1, AQP5, AQP2, ACTC1, FHL1, FTH1, RAD51C, DNA2, CACNA2D1,
GRK1, KLHL7, TNXB, BSCL2, SYNE1, SYNE2, SYNE4, UBQLN2, UBQLN4, SNTA1, SV2A, KCNMA1, DHDDS, POF1B, YEATS2, HDAC4, HDAC8, CDT1, TRAPPC11, TRAPPC10, CMC4, PHKB, CTNNA2, CTNNA3, CERS1,
GP9, ATIC, IKBKG, CTLA4, AP4B1, MGME1, SLURP1, SYN1, GABRB1, GABRB3, COL18A1, EDN3, STT3B, STT3A, SLC13A5, ESRP1, HIF3A, PMM2, GRIN1, B2M, PSAP, SMAD6, SMAD2, SMAD3, FYCO1,
PNN, CNPY3, RFX5, IBA57, APC, TXNIP, MECOM, CLIC5, RRP7A, BRD7, DMD, GAB1, DNAJB13, OCRL, ANKLE2, TM2D3, ARHGAP26, RSAD2, GALK1, EFHC1, SPG7, KCNK4, MFGE8, FRRS1L, SEMG1,
TMEM132E, ALPK3, CUX2, GFI1B, TFG, KIAA1549, ATP6V0A1, CITED2, ACOX1, LMNA, SPG11, FLVCR1, GGPS1, NPPA, KRT9, RECK, INSR, RUNX1T1, SPTBN4, SPTBN2, MRPL39, SAMHD1, CHMP2B, PHC1, PRF1,
VAX1, GP1BA, GP1BB, ALDH18A1, GLB1, PYCARD, ODAM, EDNRA, EDNRB, APOB, CCDC50, PREPL, CABP2, FBXO38, FICD, MORC2, TTBK2, ACBD6, ACBD5, NGF, NEK2, NEK8, CCDC6, NSD1, MCIDAS,
LAGE3, LETMD1, ECE1, AURKA, ACADVL, CAV3, AXL, CAV1, LMNB2, LMNB1, PMP2, APPL1, SIGMAR1, ZNHIT3, DES, DEK, GBA2, ACD, MPZL2, TBK1, MET, CLPS, CLPB, FEZF1, CLP1,
CPE, KRT17, KRT16, GABRD, MIA3, PKLR, KCNC1, KCNC2, KCNC3, SUFU, COL11A1, COL11A2, SIPA1L3, DIABLO, FUS, MTO1, ACVR2B, MTOR, HIP1, CYBB, CYBA, CEACAM16, HSF4, RORB, RORA
